GO term: D-aminoacyl-tRNA deacylase activity
Species: Saccharomyces cerevisiae S288C
Database: Gene Ontology annotations
Description: Catalysis of the reaction: a D-aminoacyl-tRNA + H2O = a D-alpha-amino acid + a tRNA + H+.  Removal of a D-amino acid from a charged tRNA.
Identifier: GO:0051499
Parent terms: is a aminoacyl-tRNA deacylase activity
Child terms with annotated genes: D-tyrosyl-tRNA(Tyr) deacylase activity (1); D-leucyl-tRNA(Leu) deacylase activity (1)
Aspect: molecular function
Evidence codes: IEA electronic annotation

Genes annotated directly (1):
- DTD1 (D-tyrosyl-tRNA(Tyr) deacylase): enables, IEA
